Gene set: FOXD4
Species: Homo sapiens
Database: Enrichr library BioPlex 2017
Set type: proteins that physically interact with the named protein or belong to its complex
Resource: http://bioplex.hms.harvard.edu/

Genes (29):
- AHCYL1 (adenosylhomocysteinase like 1)
- AHCYL2 (adenosylhomocysteinase like 2)
- ANKRD52 (ankyrin repeat domain 52)
- BAG1 (BAG cochaperone 1)
- C1QBP (complement C1q binding protein)
- CHCHD2 (coiled-coil-helix-coiled-coil-helix domain containing 2)
- DLAT (dihydrolipoamide S-acetyltransferase)
- FOXD2 (forkhead box D2)
- FOXD4L1 (forkhead box D4 like 1)
- GGPS1 (geranylgeranyl diphosphate synthase 1)
- KIAA0232 (KIAA0232)
- PDHA1 (pyruvate dehydrogenase E1 subunit alpha 1)
- PDHB (pyruvate dehydrogenase E1 subunit beta)
- PDHX (pyruvate dehydrogenase complex component X)
- PDK1 (pyruvate dehydrogenase kinase 1)
- PDK2 (pyruvate dehydrogenase kinase 2)
- PDK3 (pyruvate dehydrogenase kinase 3)
- PPP2CA (protein phosphatase 2 catalytic subunit alpha)
- PPP2CB (protein phosphatase 2 catalytic subunit beta)
- PPP2R1A (protein phosphatase 2 scaffold subunit Aalpha)
- PPP2R1B (protein phosphatase 2 scaffold subunit Abeta)
- PPP2R2A (protein phosphatase 2 regulatory subunit Balpha)
- PPP2R2D (protein phosphatase 2 regulatory subunit Bdelta)
- PRAME (PRAME nuclear receptor transcriptional regulator)
- PSMG3 (proteasome assembly chaperone 3)
- PSMG4 (proteasome assembly chaperone 4)
- SLC4A7 (solute carrier family 4 member 7)
- TTC19 (tetratricopeptide repeat domain 19)
- ZBTB9 (zinc finger and BTB domain containing 9)
